# autosomal dominant nonsyndromic deafness 20

Organism: Xenopus tropicalis
Source: Alliance of Genome Resources disease annotations
Evidence codes: IEA electronic annotation

An autosomal dominant nonsyndromic deafness that is characterized by postlingual onset with high frequency progressive hearing loss and has material basis in mutation in the ACTG1 gene on chromosome 17q25.

Associated genes (7):
- acta1 (actin, alpha 1, skeletal muscle): implicated via orthology, IEA based on ACT1 (Sce)
- acta2 (actin alpha 2, smooth muscle): implicated via orthology, IEA based on ACT1 (Sce)
- acta4 (actin alpha 4): implicated via orthology, IEA based on ACT1 (Sce)
- actb (actin, beta): implicated via orthology, IEA based on ACT1 (Sce)
- actc1 (actin, alpha, cardiac muscle 1): implicated via orthology, IEA based on ACT1 (Sce)
- actg1 (actin gamma 1): implicated via orthology, IEA based on ACT1 (Sce), ACTG1 (Hsa)
- MGC75582 (MGC75582, possible similarity to act2): implicated via orthology, IEA based on ACT1 (Sce)

Identifier: DOID:0110550
Synonyms: autosomal dominant deafness 20; AUTOSOMAL DOMINANT NONSYNDROMIC HEARING LOSS 20; Deafness, autosomal dominant 20/26; DFNA20; DFNA26
Parent terms: is a autosomal dominant nonsyndromic deafness
